Organism: Homo sapiens
Source: Enrichr library HuBMAP ASCTplusB augmented 2022
Set type: marker genes of a cell type
Resource: https://hubmapconsortium.github.io/ccf-asct-reporter/

Genes (106):
- FCGR2B (Fc gamma receptor IIb)
- CIITA (class II major histocompatibility complex transactivator)
- ZNF296 (zinc finger protein 296)
- LY9 (lymphocyte antigen 9)
- RNASE6 (ribonuclease A family member 6)
- CD79B (CD79b molecule)
- HLA-DPB1 (major histocompatibility complex, class II, DP beta 1)
- FCRL1 (Fc receptor like 1)
- LYN (LYN proto-oncogene, Src family tyrosine kinase)
- HLA-DRA (major histocompatibility complex, class II, DR alpha)
- GAPT (GRB2 binding adaptor protein, transmembrane)
- TLR10 (toll like receptor 10)
- CD44 (CD44 molecule (IN blood group))
- TSPAN33 (tetraspanin 33)
- IGFLR1 (IGF like family receptor 1)
- BANK1 (B cell scaffold protein with ankyrin repeats 1)
- BTK (Bruton tyrosine kinase)
- SLCO5A1 (solute carrier organic anion transporter family member 5A1)
- HDAC9 (histone deacetylase 9)
- MEF2C (myocyte enhancer factor 2C)
- PRKCQ (protein kinase C theta)
- CD83 (CD83 molecule)
- PTGS1 (prostaglandin-endoperoxide synthase 1)
- MACROD2 (mono-ADP ribosylhydrolase 2)
- LEF1 (lymphoid enhancer binding factor 1)
- HLA-DMA (major histocompatibility complex, class II, DM alpha)
- FGD2 (FYVE, RhoGEF and PH domain containing 2)
- TPD52 (tumor protein D52)
- CD3E (CD3 epsilon subunit of T-cell receptor complex)
- NCF2 (neutrophil cytosolic factor 2)
- CCL22 (C-C motif chemokine ligand 22)
- PLD4 (phospholipase D family member 4)
- TRAT1 (T cell receptor associated transmembrane adaptor 1)
- ICOSLG (inducible T cell costimulator ligand)
- NCF1C (neutrophil cytosolic factor 1C (pseudogene))
- GATM (glycine amidinotransferase)
- PTPRO (protein tyrosine phosphatase receptor type O)
- HLA-DQA1 (major histocompatibility complex, class II, DQ alpha 1)
- ZNF860 (zinc finger protein 860)
- DOK3 (docking protein 3)
- CD247 (CD247 molecule)
- ALOX5 (arachidonate 5-lipoxygenase)
- ADAM28 (ADAM metallopeptidase domain 28)
- HLA-DOA (major histocompatibility complex, class II, DO alpha)
- SPI1 (Spi-1 proto-oncogene)
- GPR132 (G protein-coupled receptor 132)
- HLA-DQB1 (major histocompatibility complex, class II, DQ beta 1)
- LILRB1 (leukocyte immunoglobulin like receptor B1)
- MOB3B (MOB kinase activator 3B)
- CLECL1 (C-type lectin like 1)
- SIGLEC10 (sialic acid binding Ig like lectin 10)
- CD34 (CD34 molecule)
- LY86 (lymphocyte antigen 86)
- CD22 (CD22 molecule)
- SH2D1A (SH2 domain containing 1A)
- IGKC (immunoglobulin kappa constant)
- GGA2 (golgi associated, gamma adaptin ear containing, ARF binding protein 2)
- FCMR (Fc mu receptor)
- IFI30 (IFI30 lysosomal thiol reductase)
- MS4A1 (membrane spanning 4-domains A1)
- IRF7 (interferon regulatory factor 7)
- IFNLR1 (interferon lambda receptor 1)
- PHACTR1 (phosphatase and actin regulator 1)
- CCR6 (C-C motif chemokine receptor 6)
- HLA-DMB (major histocompatibility complex, class II, DM beta)
- FCRL2 (Fc receptor like 2)
- CYBB (cytochrome b-245 beta chain)
- CD86 (CD86 molecule)
- MPO (myeloperoxidase)
- SLC12A3 (solute carrier family 12 member 3)
- IRF8 (interferon regulatory factor 8)
- PNOC (prepronociceptin)
- LYL1 (LYL1 basic helix-loop-helix family member)
- IGHD (immunoglobulin heavy constant delta)
- TCL1A (TCL1 family AKT coactivator A)
- HLA-DOB (major histocompatibility complex, class II, DO beta)
- IRF5 (interferon regulatory factor 5)
- TLR6 (toll like receptor 6)
- BLNK (B cell linker)
- HLA-DRB3 (major histocompatibility complex, class II, DR beta 3)
- CD7 (CD7 molecule)
- CSF2RB (colony stimulating factor 2 receptor subunit beta)
- HLA-DPA1 (major histocompatibility complex, class II, DP alpha 1)
- CD19 (CD19 molecule)
- CLEC17A (C-type lectin domain containing 17A)
- PIK3AP1 (phosphoinositide-3-kinase adaptor protein 1)
- HLA-DRB1 (major histocompatibility complex, class II, DR beta 1)
- ADGRG5 (adhesion G protein-coupled receptor G5)
- LRRK2 (leucine rich repeat kinase 2)
- ICOS (inducible T cell costimulator)
- WDFY4 (WDFY family member 4)
- DERL3 (derlin 3)
- NAPSB (napsin B aspartic peptidase (pseudogene))
- CTSH (cathepsin H)
- IGHV4-39 (immunoglobulin heavy variable 4-39)
- FCRL4 (Fc receptor like 4)
- BCL11B (BCL11 transcription factor B)
- LAT2 (linker for activation of T cells family member 2)
- CD74 (CD74 molecule)
- IGHV3-7 (immunoglobulin heavy variable 3-7)
- HOPX (HOP homeobox)
- MCOLN2 (mucolipin TRP cation channel 2)
- SOWAHD (sosondowah ankyrin repeat domain family member D)
- GATA3 (GATA binding protein 3)
- MS4A7 (membrane spanning 4-domains A7)
- SPIB (Spi-B transcription factor)

Gene set: Early T Lineage precursor - Thoracic Thymus
